TUBEROUS SCLEROSIS 2 (disorder)
Homo sapiens, DisGeNET, all sources

UMLS: C1860707
Class: Disease or Syndrome

Score 0.3 or more (2):
- TSC2 (TSC complex subunit 2)
- IFNG (interferon gamma)

Score 0.1 to 0.3 (1):
TSC1

Score below 0.1, mostly text-mined (40):
MTOR, BRAF, PKD1, CCND1, EPHB2, MAPK1, PTEN, RAF1, RNASE3, AKT1, ANXA6, APP, EIF4EBP1, FGF13, HBA1, HBA2, HTC2, IFI27, ITPR1, ITPR3, NTHL1, TNFRSF11B, PAX2, EIF2AK2, PSMD9,
RAP1GAP, RHEB, RPS6, SSTR2, TP53, BCL2L11, ZNRD2, DCTN6, TMED7, DDIT4, UBASH3B, TWIST2, TICAM2, TMED7-TICAM2, H3P23
